Organism: Homo sapiens
Source: Enrichr library Rare Diseases GeneRIF ARCHS4 Predictions
Set type: genes associated with a disease
Resource: https://www.ncbi.nlm.nih.gov/gene/about-generif

Genes (200):
ACTN1, ACTN4, ACTR2, ADAM15, AKT1, ANAPC2, ANKRD52, ANO6, ANXA11, ANXA6, APH1A, ARAP1, ARHGEF11, ARHGEF18, ARHGEF2, ATXN7L3, BCL9L, BLTP2, CAPN1, CAPN2, CAPNS1, CAPZB, CAST, CAVIN1, CD151,
CD81, CDC42BPB, CENPB, CERS2, CHMP4B, CHPF2, CIC, CLPTM1, CMTR1, CRTAP, CSNK1G2, CTDSP1, CTDSP2, DAPK3, DNAJC5, DNASE1L1, DNM2, ECE1, EFHD2, EHBP1L1, EHD4, ELF4, EML3, EPAS1, ERF,
ERGIC1, FAM120A, FBRS, FLII, FLNA, FOSL2, FURIN, GAA, GAK, GANAB, GAS2L1, GNAI2, GNB1, GNB2, GRINA, GRK2, GRN, HDAC7, HDLBP, IGF2R, IL13RA1, INF2, INPPL1, INTS1, ISY1-RAB43,
KDM5C, KHNYN, KIAA2013, KIF1C, KLF13, KLF16, LAMB2, LAMP1, LASP1, LMNA, LRP1, LRP10, MAFK, MAPKAPK2, MGAT1, MGAT4B, MINK1, MMP14, MOGS, MSN, MVP, MYH9, MYO1C, MYO9B, MYOF,
NACC1, NACC2, NADK, NDST1, NFE2L1, NIBAN2, NOP9, NUCB1, OGDH, OGFR, P4HB, PACS1, PACSIN2, PBX2, PGAP6, PHC2, PICALM, PIEZO1, PKN1, PLCB3, PLEKHM2, PLXNB2, PLXND1, PNPLA6, PPP1R12C,
PPP1R18, PPP1R9B, PPP6R1, PRKACA, PRKCD, PXN, RAB1B, RAB35, RAB5C, RAPGEF1, REXO1, RPS6KA4, RRAS, RXRA, SBF1, SBNO2, SCAF1, SDF4, SEC61A1, SEPTIN9, SH3BP1, SH3BP5L, SHC1, SIRPA, SKI,
SLC12A4, SLC38A10, SLC39A7, SLC4A2, SLC9A1, SMG5, STAT6, STK40, SUN2, SUPT6H, SURF4, SZRD1, TAGLN2, TAOK2, TBC1D2B, TBC1D9B, TCIRG1, TFE3, TGFB1, TGFBR2, TGOLN2, TIMP2, TLN1, TMBIM1, TMEM127,
TMEM259, TNFRSF1A, TPCN1, TPD52L2, TPM4, TRAF7, TRAPPC10, TRAPPC14, TRIM25, TRIM8, TYK2, UBE2Z, UPF1, USF2, VASP, WDR1, WDR81, WDTC1, XAB2, YKT6, ZC3H7B, ZDHHC5, ZDHHC7, ZNF865, ZYX

Gene set: Cerebral cavernous malformation
